Organism: Homo sapiens
Source: Harmonizome dataset OMIM Gene-Disease Associations
Set type: phenotype
Association: gene-phenotype associations by literature evidence for phenotype-causing gene mutations
Measurement: association by literature curation

Genes (1):
- SAT1 (spermidine/spermine N1-acetyltransferase 1)

Gene list: keratosis follicularis spinulosa decalvans
Keratosis follicularis spinulosa decalvans is a rare genodermatosis occurring during infancy or childhood, predominantly affecting males, and characterized by diffuse follicular hyperkeratosis associated with progressive cicatricial alopecia of the scalp, eyebrows and eyelashes. Additional findings can include photophobia, corneal dystrophy, facial erythema, and/or palmoplantar keratoderma. (Orphanet Rare Disease Ontology, Orphanet_2340)
Link: http://www.omim.org/entry/308800
